GO term: cholest-5-ene-3-beta,7-alpha-diol 3-beta-dehydrogenase activity
Species: Sus scrofa
Database: Gene Ontology annotations
Description: Catalysis of the reaction: NAD+ + 7-alpha-hydroxycholesterol = NADH + H+ + 7-alpha-hydroxycholest-4-en-3-one.
Identifier: GO:0047016
Parent terms: is a oxidoreductase activity, acting on the CH-OH group of donors, NAD or NADP as acceptor
Aspect: molecular function
Evidence codes: IEA electronic annotation

Genes annotated directly (1):
- HSD3B7 (hydroxy-delta-5-steroid dehydrogenase, 3 beta- and steroid delta-isomerase 7): enables, IEA
